# HSF2 (heat shock transcription factor 2)

Organism: Homo sapiens
Source: ChEA3 tissue library, liver
Content: genes co-expressed with the factor in samples of this tissue

Co-expressed genes (300):
ZUP1, IQCB1, HDAC2, GLMN, KATNA1, C10orf88, MAP3K7, ZNF14, CAPZA1, C4orf46, CNOT8, POLR2B, HAUS1, MTF2, NUP54, CCDC43, TMEM243, RPA2, CDC23, DNAJC8, CENPQ, HNRNPC, STARD3NL, ZCCHC4, ARL6IP6,
SSB, PRPF40A, FAR1, PACC1, STMN1, SUPT3H, BORA, DUSP11, BUB3, STK26, GNPDA2, TCP1, HMGN1, RCN2, HAT1, SNRNP40, ACTR8, CPSF3, CSTF2, BBS7, PAPSS1, PPAT, COPS4, CWC27, RAD54B,
CDK7, HSPA13, RARS2, ZSCAN12, COPS3, CNEP1R1, CD164, SPART, TUBD1, UBA2, MKRN2, SNW1, YTHDF2, NUP93, METTL9, SUV39H2, LRR1, DBF4, ASF1A, ILF2, NUDCD1, CWC22, RPL15, ZNF286A, TDP1,
IFT52, NEDD1, UBE2D3, HMGN4, POLR2M, NAE1, XRCC5, NSMAF, CASP3, DDOST, ATP1B3, ERI1, SRSF3, SPRTN, SINHCAF, MTFR2, PPP2CA, PPIH, MFAP1, SARNP, RNF6, SMARCA5, POGLUT2, DDX20, GDPD1,
NCBP2, ZIK1, GYG1, ACTR3, DUSP12, NECAB1, ANKMY2, RNF34, TAF9, ZNF215, BRAP, CENPH, ZNF354A, MATR3, OGFOD1, FIP1L1, CBFB, UBA3, XRCC6, EED, WTAP, TMEM216, CPAP, SLBP, TAF5,
BTG3, RBBP4, PCYOX1L, PRPSAP2, EXOC1, OSBPL8, ZNF518B, KDM1A, NUP133, SMARCAD1, ZNF530, MZT1, TMX1, COMMD2, H2AZ1, LAMTOR3, TEX10, PMAIP1, FKBP14, UBE2J1, COMMD8, PPP1CC, KANSL2, GTF2E1, CCT4,
VRK1, G3BP2, RARS1, METAP1, RAE1, ITPRIPL1, MAPRE1, SNX32, DENR, PPP2R3C, VRK2, MSH2, YWHAZ, TAF1B, ZSWIM3, PFDN1, DDX52, ZNF879, TMEM165, KARS1, CAND1, ENOPH1, AGTPBP1, DCUN1D5, EXOSC8,
TTC27, AKAP10, DDX50, DNM1L, CTBP2, PDCL, NUDT21, TCEAL8, GPBP1, SLC30A6, HNRNPK, UBC, MED20, DEGS1, RAD1, VPS35, G2E3, OTULINL, C8orf88, COPS8, YME1L1, MTMR8, SCML2, FOCAD, SLC9A6,
SUSD1, SLC25A36, RIOK1, CAB39, TDG, ZNF256, CCT6A, CHST10, RIOK2, POLE3, GOLT1B, HSPE1-MOB4, SLC7A6OS, SLC71A1, BEX4, WDCP, WDFY1, GNAI3, CBX3, RADX, ZNF85, CRNKL1, ZWILCH, TARS3, PSMA1,
SLC25A14, SF3A3, SLC39A10, THOC2, TTK, PPIL4, RECQL, FIG4, COPB1, PARPBP, CENPK, SEC11A, DHX15, UBLCP1, IST1, DYNC1LI1, HNRNPLL, MTMR2, EXOSC9, SRSF10, RNF8, YEATS4, EFCAB7, CNOT7, SP3,
PNRC2, GTF2F2, VPS33A, RAN, AMD1, SF3B1, BFAR, NIP7, RPS3A, RHOA, SNRPB2, ZFP82, TXNDC12, LIN9, UTP18, ALKBH1, DCLRE1B, CERS5, RTRAF, ADD3, CCNG1, RP11-366M4.11, STT3B, EME1, RBBP7,
STK39, SMARCE1, HDDC2, WDR41, ATP6V1H, SGTB, IKBIP, HSDL1, BTF3L4, ARF4, FAM217B, ARL4A, NUP107, CCT8, ATP6V1E1, ANKRD49, POC5, C14orf119, TASP1, IMPDH2, MFF, SPTLC1, STAM, TCEA1, AIRIM
